Compound: ROCAGLAMIDE
Species: Homo sapiens
Database: Probes & Drugs

Targets (8):
- PHB2 (prohibitin 2): inhibitor
- PHB1 (prohibitin 1): inhibitor
- EIF4A1 (eukaryotic translation initiation factor 4A1): biochemical pActivity 7.9; cellular pActivity 7.1
- REL (REL proto-oncogene, NF-kB subunit): inhibitor
- NFKB1 (nuclear factor kappa B subunit 1): inhibitor; biochemical pActivity 5.7; cellular pActivity 7.12
- RELB (RELB proto-oncogene, NF-kB subunit): inhibitor
- NFKB2 (nuclear factor kappa B subunit 2): inhibitor
- RELA (RELA proto-oncogene, NF-kB subunit): inhibitor; biochemical pActivity 7.13; cellular pActivity 6.92
